GO term: positive regulation of skeletal muscle fiber development
Species: Canis lupus familiaris
Database: Gene Ontology annotations
Description: Any process that activates, maintains or increases the rate of skeletal muscle fiber development. Muscle fibers are formed by the maturation of myotubes. They can be classed as slow, intermediate/fast or fast.
Identifier: GO:0048743
Synonyms: positive regulation of skeletal muscle fibre development; positive regulation of skeletal myofiber development; positive regulation of skeletal myofibre development; up regulation of skeletal muscle fiber development; up-regulation of skeletal muscle fiber development; upregulation of skeletal muscle fiber development
Parent terms: is a positive regulation of cell development; is a positive regulation of skeletal muscle tissue development; is a regulation of skeletal muscle fiber development; is a positive regulation of striated muscle cell differentiation
Regulates: positively regulates skeletal muscle fiber development
Aspect: biological process
Evidence codes: IBA biological aspect of ancestor; IEA electronic annotation

Genes annotated directly (3):
- ACTN3 (actinin alpha 3): involved in, IEA
- LMOD3 (leiomodin 3): involved in, IEA
- SHOX2 (SHOX homeobox 2): involved in, IEA

Genes annotated directly: involved in, IBA; IEA (4):
MYF5, MYF6, MYOD1, MYOG
